# normal endosome organization

Organism: Schizosaccharomyces pombe
Source: PomBase single-locus phenotype annotations

A cellular process phenotype observed in the vegetative growth phase of the life cycle in which  endosome organization is normal (i.e. indistinguishable from wild type).

Genes whose perturbation gives this phenotype (1):
- gga21 (adaptin family protein): gga21delta (deletion, microscopy) PMID:31341193

Identifier: FYPO:0007055
Synonyms: normal endosome organisation; normal endosome organization during vegetative growth
Parent terms: is a normal cellular process during vegetative growth; is a normal cellular component organization
